Organism: Homo sapiens
Source: KEA3, NetworKIN library
Content: substrates predicted by NetworKIN

Predicted substrates (20):
HNRNPUL1, KHSRP, MCM2, TMC8, HIRA, YWHAZ, WWP1, FEZ1, TLK1, ASF1A, NECTIN2, HILPDA, INCENP, GMIP, BIN1, CSN1S1, RANBP10, IFNAR1, EIF3C, MBP

Kinase: TLK2 (tousled like kinase 2)
